microRNA set: GO0032321 positive regulation of rho gtpase activity
Species: Homo sapiens
Database: miEAA, miRWalk GO mature

microRNAs (56):
- hsa-let-7b-5p
- hsa-let-7e-5p
- hsa-miR-1-3p
- hsa-miR-101-3p
- hsa-miR-106a-5p
- hsa-miR-124-3p
- hsa-miR-125a-5p
- hsa-miR-125b-5p
- hsa-miR-128-3p
- hsa-miR-130b-3p
- hsa-miR-132-3p
- hsa-miR-149-5p
- hsa-miR-155-5p
- hsa-miR-15a-5p
- hsa-miR-16-5p
- hsa-miR-17-5p
- hsa-miR-181b-5p
- hsa-miR-18a-5p
- hsa-miR-192-5p
- hsa-miR-193b-3p
- hsa-miR-199a-5p
- hsa-miR-199b-5p
- hsa-miR-19b-3p
- hsa-miR-200b-3p
- hsa-miR-200c-3p
- hsa-miR-204-5p
- hsa-miR-205-5p
- hsa-miR-21-5p
- hsa-miR-214-3p
- hsa-miR-215-5p
- hsa-miR-23b-3p
- hsa-miR-24-3p
- hsa-miR-25-3p
- hsa-miR-26b-5p
- hsa-miR-27a-3p
- hsa-miR-296-3p
- hsa-miR-29c-3p
- hsa-miR-30a-5p
- hsa-miR-30c-5p
- hsa-miR-320a-3p
- hsa-miR-324-3p
- hsa-miR-324-5p
- hsa-miR-326
- hsa-miR-331-3p
- hsa-miR-335-5p
- hsa-miR-340-5p
- hsa-miR-342-3p
- hsa-miR-34a-5p
- hsa-miR-378a-3p
- hsa-miR-423-5p
- hsa-miR-429
- hsa-miR-484
- hsa-miR-548d-3p
- hsa-miR-559
- hsa-miR-93-5p
- hsa-miR-96-5p
